Organism: Homo sapiens
Source: miEAA, NPInter mature

microRNAs (9):
hsa-miR-331-3p, hsa-miR-193b-3p, hsa-miR-93-3p, hsa-miR-324-3p, hsa-miR-503-3p, hsa-miR-183-3p, hsa-miR-615-3p, hsa-miR-342-3p, hsa-miR-129-2-3p

microRNA set: TUT1
